Organism: Homo sapiens
Source: Harmonizome dataset DISEASES Text-mining Gene-Disease Association Evidence Scores
Set type: disease
Association: gene-disease associations from automated text-mining of biomedical literature
Measurement: association by text-mining

Genes (376):
CFTR, MLN, OPRM1, APOLD1, ALB, GHRL, MLNR, RET, TUBE1, EDNRB, SST, EDN3, ISX, CRP, ACHE, PHF20, TYMP, ZNF185, GCG, CCK, SLC26A3, HTR4, SOX10, MPO, MBOAT4,
PTGS2, IGHV1-2, ATP12A, ATP4A, SPMAP2, LAX1, SLC6A14, SRCIN1, TMEM164, EPB41L5, GHSR, SLC26A9, ACTG2, SOCS7, CD79A, GAST, ALPG, ALPP, ALPL, PPY, PTPRN2, PYY, CALCA, NOS2, NXT2,
RTL9, MIOS, AVP, TTR, SPMIP8, CD34, SMTN, NTS, NOS1, FOS, TRAPPC6B, LCT, GDNF, TAC1, THEMIS, STK11, F2, IL6, VIP, CHRM3, APLF, CAMP, AMMECR1, L3MBTL3, SLC25A16,
SEMA3D, STK10, CRH, MFF, LCK, GOT2, PTCH1, ITGA2, HTR3A, MYLK, GUCY2F, ENDOU, SLC25A18, PPT2, ENO2, F3, INS, VEGFA, NDUFS7, ELAVL3, QRSL1, LYZ, PER1, KCNE5, MGAM,
IFITM1, F8, BCHE, TNF, SLC9A3, CCL2, LHFPL5, LCOR, KRT7, SPINK1, GOT1, PIK3C2A, HES2, SRF, SYP, HPN, OR10K2, PNLIP, ICAM1, DAPK3, B2M, TRIM37, ALDH4A1, DAAM2, GGT1,
KDELR1, IL1B, OR10T2, KLK3, ZCCHC7, ABRA, DNAJC15, PIN4, CLCA1, TIMM13, RPIA, CHRM4, NDUFS2, FAM3C, PRAMEF12, IARS1, CRHR1, ELSPBP1, CD4, HES5, GLRA1, MRO, FLNA, MNX1, PAAF1,
PTDSS1, MAPK1IP1L, HSD17B6, KCNIP4, RDH11, NF1, HOXB5, PGRMC1, CDX2, LARS1, PRSS1, DMP1, ACSL4, LRCH4, FGF10, TUBB2A, TECR, AKR1D1, MYLK3, TLR4, CLMP, AAAS, SMARCAL1, NCAM1, CD68,
FOXQ1, CLDN1, GPR55, MYD88, FABP9, GAN, KRT20, CLDN7, TUBB, SMUG1, TAS1R1, TBPL1, PLEKHG5, SH3GL1, FLOT2, SMS, IGLV2-8, HMOX1, PFAS, COIL, TPM1, POMC, TFF3, DEFA5, FAS,
HBA1, IL2, SPAG7, PTPRC, SGTA, RRAS, HSF4, UCN, PROS1, FN1, HBA2, SPRY2, EGR1, AFP, SLC17A5, CSF2, ATRX, SMC1A, SERPING1, IDH2, P4HTM, AADACL3, GML, PER3, MAT1A,
WDFY2, KCNMA1, SLC6A8, FOXF1, HSPG2, L1CAM, SNRPD1, SCN5A, TNFRSF4, TSPAN8, EDA, SERPINF2, CFAP74, ACAP3, RAMP1, LIG3, CALCRL, IDH1, IGLV3-10, CNR1, BCKDHB, TP73, GPT, MRPL58, PPT1,
FMN1, THEM4, IGLL5, USF2, DLX5, MATN1, ALMS1, NRP1, MYOCD, NIPBL, PRODH, SFTPD, INVS, DNM2, GNS, SEMG1, ATXN7, CD59, AGA, MAP9, CSN3, CALB2, CRLF1, PLG, NOTCH1,
CELA1, SERPINC1, CELA3B, DPYSL5, THBS2, ATG16L1, CDIPT, NONO, XDH, FDPS, NBPF10, OR10R2, TFAM, TACR1, NDUFS3, EPHB4, PITX2, SALL4, ALK, EFNB2, SLC12A3, FOXO4, BMPR1A, UBE2K, IL6R,
TPM3, LATS1, ANO1, TNNI3, PGM1, NCOA1, PRSS3, GNRH1, LRP2, GPANK1, POLG, PDGFB, TICAM2, MB, HLA-DMA, SERPINA4, PIGA, TRPV1, GAD2, HTRA1, ANOS1, DAXX, ADAM17, HP, CMKLR1,
THY1, KDR, HPR, RERE, CLDN5, ENO1, PRRC2A, MUTYH, PTEN, CD22, MYH11, C1S, TNNT2, SULF1, SERPINA7, CD3E, SLC67A1, SCG2, CBS, CS, SMARCA4, MAPKAPK2, CDAN1, GAL, NPS,
CACNA1G, HPGDS, IFNL1, ANK1, CXCL12, SMARCA2, SMPD1, CLPS, AQP4, PPP1R14A, CTRL, ZNF135, STAT3, FLT1, GAA, ASRGL1, CRHR2, CSN1S1, DIABLO, NPTXR, CDH5, HTR1A, FUT3, FOXM1, DECR1,
MKKS

Gene list: intestinal obstruction
